Organism: Homo sapiens
Source: Harmonizome dataset GeneSigDB Published Gene Signatures
Set type: PubMedID
Association: gene-PubMedID associations by PubMedID of publication reporting gene signature
Measurement: association by data aggregation

Genes (78):
HOXD1 GKAP1 GADD45B DAD1 MAP3K7 CCND1 HOXC8 SON JAK3 SMAD4 TBP RAP1GDS1 ADGRG1 TNFRSF10B GEM PDCD1 SOX4 MAP3K6 MAP3K5 NR1H2 TCF7L2 REM1 ERCC1 RAB7A PRR5
CDC45 GNAI2 TCF3 CDC42SE1 TERF1 GNAQ FES RHOJ PBX3 PAK2 GTF2H1 REST GNA12 NFATC1 CEBPB RAB10 BMP7 VAV1 CDK2AP1 CCNT1 CXCR5 CDK11B PLEKHJ1 SRMS EDNRB
SH3BP2 PRKCQ NFATC3 PRKCD MKNK1 NFYA SRSF2 CCN1 PRKCH NRAS SMAD1 RAC1 TP53BP1 TAF1C GTPBP1 RBL2 SH3GL2 RGS2 RHOB APAF1 GATA4 RGS19 SLC8A1 MAFB HDAC3
LAMTOR2 PRKCA CREB1

Set: 16254190-Table3
Study: PMID:16254190
Link: http://genesigdb.org/genesigdb/signaturedetail.jsp?signatureId=16254190-Table3
